Disease: nephrotic syndrome type 9
Species: Xenopus laevis
Database: Alliance of Genome Resources disease annotations
Description: A familial nephrotic syndrome characterized by steroid-resistant proteinuria, hypoalbuminemia and edema with onset in the first or second decade of life that has material basis in homozygous or compound heterozygous mutation in the COQ8B gene on chromosome 19q13.
Identifier: DOID:0080391
Synonyms: ADCK4 & COQ8B-RELATED DISORDERS; COQ8B-RELATED CONDITION; NPHS9
Parent terms: is a autosomal recessive disease; is a familial nephrotic syndrome
Evidence codes: IEA electronic annotation

Associated genes (1):
- coq8b.L (acoenzyme Q8B L homeolog): implicated via orthology, IEA based on COQ8B (Hsa)
